# suprachiasmatic nucleus

Organism: Mus musculus (genes given as human orthologs)
Source: Harmonizome dataset Allen Brain Atlas Adult Mouse Brain Tissue Gene Expression Profiles
Set type: tissue
Association: gene-tissue associations by differential expression of gene across tissues
Measurement: gene expression by in situ hybridization

A small group of neurons situated immediately dorsal to the optic chiasma in the anterior hypothalamus. (BRENDA Tissue and Enzyme Source Ontology, BTO_0001822)

High expression (1414):
SLC29A3, COQ4, PCDHA11, PLEKHA3, GPR17, RMI1, G6PC1, TCF12, KANSL1, QRFP, EMC10, CYP21A2, SPTSSB, POU2F2, RASA4, AADAC, NXPE2, NOTUM, ALKBH8, UMOD, SPINT1, C9orf152, DISC1, CPLANE1, DIO2,
CAPS2, ADAM28, DCXR, PFN3, GCA, C14orf119, AGA, CEP63, CHIA, LEO1, RFTN1, DEGS2, NR1D1, YIPF6, KISS1R, VGF, TBC1D10C, DDX31, ILF3, ZNF598, SLC45A3, ABCB4, KATNA1, GOLGA5, TMT1A,
PKD1L1, LAD1, FSCN3, IGFBP1, CFAP77, DDX19B, KLF15, C1GALT1, PRRC2B, SPATA7, MANSC1, NOL3, RNASE2, METTL8, PARP10, SDCBP2, CST11, VIPR2, ODAD4, RNF186, F2, CATSPER3, GOLT1A, ANKMY2, PRKCSH,
RBBP6, TIAL1, ZNF8, VIP, VKORC1L1, METAP2, UFSP1, RNPC3, FTCD, FGF14, FOXC1, ISLR, HARS1, SPINK5, TAP1, IL4, WDHD1, TMEM128, WDR55, CDC14A, GDF9, LYRM2, F2RL3, NLRC3, CXCL10,
DPP3, TSPAN10, NMUR2, CELSR3, LRCH2, EIF3I, TMEM248, SKIC3, NUBP2, AVP, DMRTB1, CEBPA, NPL, MFSD2A, REC8, PARP9, PECR, ARR3, GALM, CHD2, DNAJC11, CDK20, SLC33A1, SCG2, BCL2L10,
DDX39A, MAP3K19, CENPM, GRHL2, BRD3, IGBP1, SASH3, HNRNPD, TRMT11, COG2, LTF, PPP1R14C, GFRA1, CLN3, METTL22, HNF4A, SND1, MED8, DPF2, N4BP2L1, RABL3, AKR7A2, E2F1, BCL2L14, ELF1,
DHCR7, RPP21, TARS1, KLK3, EXOC6, USP11, TPP2, SERPINA7, CLBA1, IFNAR1, DDOST, SERPINE1, BBOX1, MRPL32, PLEK2, PTPRN, KLF4, DYNC2LI1, NUP88, SLC68A1, CCDC77, CDC73, CCDC78, TAS1R2, PLSCR3,
USP37, BIRC3, NSMCE1, NLRC4, ARRDC1, ERP44, PSMD4, GTF2H1, KLHL36, ZNF565, JPH2, MYOZ1, DPPA4, ATP13A4, LCN2, KMO, RAB44, EPX, PLEKHN1, BTBD16, DYNC2H1, SLC25A38, ERP29, TFCP2, ZNF691,
MED7, REC114, EIF1AD, MAPKAP1, GPX6, TMLHE, DDX5, CAPN10, SULT1C3, MFAP2, WFDC9, SGPP1, ZBP1, LDB1, REG1A, H2AZ2, ADAT1, RIOX2, TERF1, RPL19, CASP4, GRP, MAGEB16, GNAI2, ATR,
FMO1, PLAUR, RPS25, WDR54, RCAN1, HM13, SYT10, ALPG, ALDH16A1, HOXB6, HPDL, PRPSAP1, IL12RB2, EDNRA, RNF144B, ACADVL, GABRP, CDKN2C, PCSK1, PIK3R4, SMTN, CTTNBP2NL, DPH6, NME8, ARL4A,
RBP3, FNDC9, YARS1, PDIK1L, PRPF3, SECTM1, FBXO10, TRMT2A, RPN2, CAV3, BCL2L12, KRT8, WDR46, HYKK, MEIOC, PRKD3, SRSF2, SLC4A1, FGG, AHCY, RANGAP1, SLC51A, WWP2, MACROD1, TBC1D10A,
CLNK, SH3YL1, EXOSC2, FBP2, TULP4, BBS10, HSD3B2, SLC35F6, DHRS7, NAB2, NCSTN, CDKN2A, TMEM185B, KCNQ1, TBC1D23, CAVIN2, SET, GK2, TNPO1, RHBDD2, LONRF3, SVBP, TSN, IKZF1, AKR1B10,
CYP26A1, ADAMTS1, MOGAT1, THAP4, FAM149B1, SLC15A2, C20orf173, AMFR, LZTFL1, FBXO21, MS4A8, CSTA, ERCC3, CMTM7, CSN2, POLDIP3, GRN, ARMCX3, FARS2, TRA2B, CRTC3, RETN, SELL, TBC1D32, CEP120,
PLPP2, ELOF1, GSTP1, DUT, CD300LD, RIPK2, FGFR3, EFNA2, RPL17, ATOH1, CNOT10, CALR, MBOAT7, HSD17B13, CFAP68, KCNMB1, CA8, HSPA13, MASP2, SLMAP, RAD9B, DCLRE1B, PNCK, IGSF1, LY86,
BHLHA15, TIPIN, DPAGT1, VPS13C, INTS8, COL7A1, CXCR2, RNF180, TSLP, TSLIG2, KLF11, CFAP45, UGT2B10, TREM2, MEIG1, SLC47A1, SLC5A9, GALK1, ESYT3, ABCD4, SRSF9, VTI1B, EXOSC7, SLC35A4, SSH3,
MYOCD, MMP11, ZMYM3, CRABP1, DNAAF5, GJB6, TXNL4A, TLR6, GPR85, GPAT3, RGS1, JAM2, NPY1R, TMEM204, TMEM9B, POLQ, STAG3, SPIC, RPS6KA2, MRPS23, DLK1, GPLD1, CIDEA, CAAP1, TXNIP,
HYCC1, MARCHF8, TNFSF13, ZDHHC13, BEGAIN, SERPINA3, COQ8B, CD5L, STK4, ARHGAP36, CLCA2, SKIDA1, ARG1, NTPCR, PLCB3, KLHL18, HAUS6, ENPP6, MAEL, EIF2S1, SLC5A3, ANXA1, PILRB, HABP2, XIRP1,
ALMS1, GRIK5, TIMP1, PCDHGA12, KCNE4, GCH1, BLCAP, LRRC42, MTARC1, CXCL13, IL7, MRPS24, SLC5A11, SERPINB2, SLC43A1, AVPR1A, ELOVL3, ELF2, SUMO3, FBXL6, CYP20A1, BTLA, CTSK, ZFAND6, MLC1,
SFPQ, BMP10, GLB1L2, RCC1, THAP1, FCGR2B, DLX1, KCNK2, CUL7, ETV4, PANX3, RIOK3, SASS6, RCC1L, TAF1D, ARCN1, SNX11, BPIFB4, ME2, FAM229B, WNT2B, ZC2HC1C, OR52I2, POLD4, IGF2BP1,
GIN1, RPS24, UNC45A, SCTR, AIMP2, IDH2, CSPG5, SLC44A4, NT5E, GPC3, SSR2, NTS, GCLC, SPCS2, TMPRSS11A, NGB, ATF3, SAV1, CCL22, ZNF346, IL15RA, PCDH9, RNF139, BTG3, ZSCAN20,
S100G, NFKBID, SENP7, PARP8, PASK, OCSTAMP, CAMSAP1, STK32A, LIM2, VKORC1, ASL, RBBP8, FAM13C, ATG10, RAMP1, EMC8, ACO1, C1orf54, NLRP5, SLC17A9, FAM162A, ACOXL, DUOXA1, HSD3B7, HAUS4,
CEP162, TMCC3, BRWD1, NTRK2, ALDH1L2, PEG10, ANKFN1, LENEP, SMC5, EML6, STARD3NL, ARL2BP, IL1RAPL1, CASTOR1, B4GALT4, MST1, ZCCHC18, NXF1, GNAS, EARS2, FOXB1, FGF19, SLC22A13, DNAJB9, FOXL1,
NAA80, PIPOX, TMEM209, NRSN2, PRMT6, MUC15, MOGAT2, SLC12A7, PER3, REXO2, LMBR1, TMPRSS6, ADH1C, GTF3C5, SLC67A1, S100PBP, GPR149, CRYL1, TMBIM6, FTMT, ACVR2B, DLEC1, OR1B1, CR1L, CIAO3,
MATN4, SOD3, UBP1, AGPAT5, GRTP1, LMAN1L, RPS6KA6, CTSS, CYP1A1, SLC26A8, RALA, MRPL1, GSX1, B3GNT8, ARL6, IMPA2, XK, LRRC18, MKLN1, IFT81, RPL10, MACROH2A2, ZHX1, SLC22A12, SLC25A35,
CARNS1, PPOX, CDH5, SLF1, PPIH, FASTKD4, PDZK1, RPS11, VAX1, UQCRC2, MPO, NEURL2, ONECUT1, BTF3L4, CCDC127, MTHFR, TUBG2, LRRC40, NDUFV3, TRARG1, HYAL1, SPRYD7, TOM1, USB1, POLE3,
CYP2C8, BMP15, RIC1, PCNP, GNGT1, RPF2, TAP2, TMEFF1, ASB6, SGCE, RPL11, TMEM67, PCID2, SAMSN1, SPATA24, TMEM9, NCK2, TMC8, CAMP, OPN4, RDH16, CYC1, ISCA1, SLC16A10, RRP12,
CDC42EP5, NUF2, FAM76B, PXK, MAGEH1, MCM3AP, WEE2, NDN, GLOD5, ADAMTS12, DDX39B, SLC16A5, BPIFA1, NAA15, USP24, COL4A5, LSM14A, EMC3, PTPMT1, PNLIP, PIM2, TMEM35A, MYBBP1A, KIAA0040, ASPN,
HAP1, STON2, DERA, RSPO2, PSMA8, TMEM53, PRMT2, NECTIN2, CD81, PHIP, XRCC2, RGSL1, SPEF2, CFD, OPHN1, HYAL3, IP6K2, CNN2, PELI1, SMIM3, ADCYAP1, ALDH4A1, F8, HSD3B1, SLC16A8,
TEAD2, GRAP2, HK3, ZBTB22, STXBP2, TMUB1, ENOX1, EFHD1, VSIG10L, TXNDC11, AREG, ERCC8, NUFIP1, GNB2, SIX3, SLC14A2, ARL5B, DGCR2, CD79A, PAK3, PTCHD3, TRAFD1, NATD1, UTF1, THAP2,
GRM6, VEZF1, EBI3, CALR3, SLIT2, SULT1B1, IKZF4, DTX1, GALNT1, TRAF5, RETREG2, DAP3, TIMD4, FGB, IL13RA1, NR5A1, CCL24, CDH2, SPINT2, LRIG1, S100A6, RBP4, ITIH3, VASH1, SNORC,
C3orf52, KCNK13, BAHCC1, RNF40, RPS12, SLC18A1, TCEAL7, SCNN1G, LCN12, CFAP418, ESR1, HEMGN, CELF3, GOLPH3L, TP53RK, LARGE2, ATXN1, SYT8, BCL2L11, NLRX1, FEZF1, GOLGA7, KAZN, UHRF1, BRCA1,
NR2F2, SATB1, NOP56, LTC4S, CCN4, ERICH6B, NPC1L1, SCNN1A, TMEM190, SLC16A13, ART4, MYO15A, GBP7, RAB17, SLC46A3, DCAF10, ZDHHC18, BRD8, POPDC1, VPS26B, NAA30, TREH, CFAP157, FAM53A, ANGPTL4,
DNASE1L1, LRRC45, KRCC1, REG1B, MEP1A, COPZ1, SEZ6L, DGKG, MGAT1, VAPB, TRAPPC2L, VPS37C, IFT172, CNIH2, FAM193A, LGALS3BP, AXL, REPS1, CALML4, ADAMTS6, RPS7, ZNF362, CRP, TMEM222, LY96,
LAT2, TRPT1, ZFP57, LRR1, TRIM63, CPA1, SPATA22, TMEM219, KIF15, APOBEC3B, ZPR1, C19orf44, OR1L8, FIBP, NRM, NIPAL2, SMAGP, TMEM176A, PTPRCAP, POMC, FERMT2, H2BC10, BBS7, TTC14, CLCA1,
MPPED2, SMCO1, KRTCAP2, CACNA2D3, SLAMF7, IRX1, ADGRE5, FBXO8, GEMIN4, EXOSC5, RNF115, IGFBP3, CLEC12A, LIMS2, SLC49A4, MATCAP1, GAST, RPL27, ACP2, ANXA13, HTT, TRAM1L1, P3H4, EDA2R, SUPT16H,
PAPOLA, ZBED5, VPS11, CCDC178, SLC38A7, SHROOM4, DDX11, IL17B, NRL, GUSB, SH3PXD2B, MTARC2, SLC41A3, ACADS, PSAP, PHF6, CHMP2A, PELI2, DAAM1, ZNF263, SLC26A2, RCCD1, DDRGK1, MGAM, DPH7,
ZNF627, TTLL12, AIF1L, MAGEL2, VPREB3, GPC4, GGN, OMP, TMEM14C, RTP1, SPECC1L, THBS3, AADAT, CD14, CDX2, SLC13A3, AATF, MPZL2, ETAA1, DOK2, PCDHB14, PDIA3, C3orf38, TUB, IGSF5,
AFF4, MIA2, OVGP1, SGMS1, STEAP3, TRAPPC14, DPM3, DNAH1, PUSL1, CIZ1, C1orf198, LRRC10, IL1RAPL2, ABI1, CCNJ, LBX1, ARMC2, SHROOM1, HOXC12, EVI2B, TRAF3IP2, UNC119, NMB, GET1, DEPTOR,
LCA5, PAK2, LRRD1, ATP6V0A2, HEPACAM2, PCYOX1, FMO5, MYLK4, P2RY6, SLC6A6, CYP2F1, OR1L6, SUB1, CCNH, TCEA2, RBFOX1, CAPSL, ZNF14, RNF128, AQP8, ANAPC4, DPP6, ALDH6A1, RP1L1, OSGIN1,
GLYCTK, OXLD1, LCN10, SOX2, C21orf91, ITK, RAI14, HEATR1, PLAC8L1, RIPK3, SLC16A4, NIPSNAP3A, MOV10, LHX1, FADS1, BET1, CIRBP, PUM3, WDFY4, PCGF5, GPS1, TOMM20, NOVA1, ZCCHC9, JUND,
LARP1, GTF2H2, NADSYN1, FLVCR2, DIABLO, THOC3, ZNF799, PACRGL, MEI4, TCTA, REV3L, RALGPS2, RBM14, DENND6A, MRPS31, LAMB2, GJA8, FCRLA, SYT5, SFT2D2, PCNA, ATP13A5, HCRT, HYAL4, AMPD3,
GTF3C2, PDE6H, RASSF9, HES7, MARCKSL1, ITGB7, OTP, MKRN1, CMTM8, SNRPA1, TRIL, TRIM28, BTC, SLC23A1, LIN7C, SLAMF9, NDRG2, IL17RE, SAR1A, WASHC4, ZG16, TAPBPL, EHF, ITPRIP, ARHGAP45,
UBAP2, SSU72, SMAD2, OR56A4, ALOXE3, FAM20B, ADGRL2, ERGIC1, ORC5, CD44, CD320, DCBLD1, CRIPTO, CHFR, MAP3K14, MATCAP2, STAB1, TMEM176B, C19orf47, TSGA10, ECI2, CCNB1, PLA1A, CCT6B, PAN3,
SDF4, SMPD2, VMA22, MMP9, FCHO2, CRYZ, MAJIN, MTMR10, BICRA, P3H3, PLA2G10, MFSD2B, GPRASP3, SMARCC2, KIF2C, MYCBPAP, PITX1, UNC80, PAK1IP1, ADAMTS13, MZT2A, TMEM186, CADM1, ZNF354A, SLC39A6,
ANKRD10, MESD, RNPS1, RAB27A, PHKB, CRLF2, HCK, EDNRB, RFX4, SCARA5, MYCL, UGT1A3, SLC35A1, MARVELD3, STC1, ATG3, NDUFS6, GTF2I, CCDC15, INO80, RAN, BIRC5, HINFP, SECISBP2, SPON2,
SNRNP70, HAND1, IL1R1, CEP41, ASXL3, NONO, CLDN7, LOX, C19orf81, MYBPC3, FFAR2, DDX18, XXYLT1, SLC28A3, NEU1, RRS1, ZNF711, PARVG, BLVRB, EIF2B2, SDC4, OXT, ADHFE1, OMD, WDR43,
SLC6A19, RPS15, COL4A3, LYPLAL1, USE1, CLPSL2, UPF3B, PER2, MYPN, AVPI1, MYOM3, ADCY6, ABCC6, TMPRSS11E, INTS9, OPALIN, LMNA, DNTT, ATL3, MSC, NPDC1, LAIR1, MBD6, ARHGAP24, EMG1,
CHPT1, BIK, ZFYVE26, FASTKD5, AAR2, HOXD10, MTSS1, PLCB2, HOOK3, NTMT1, BCL3, CTDP1, OLIG1, FSCN2, NSUN2, SLC35F5, MAP3K1, PTPRT, TXNDC17, PLIN5, TRIM10, SF3A3, SFXN2, LFNG, PRR5,
CCL2, ZNF334, ZDHHC20, VSIR, TMED4, CD74, CSF1, FAM178B, RPS21, HSPB8, NNAT, USP4, BMP2, SAP18, RAPGEF1, ILKAP, CD86, GHDC, KIFC2, TAS2R40, DYNC1LI1, MAML3, VIL1, GABRQ, SELPLG,
RNASEH2A, PNPLA2, ITLN1, ZSWIM1, GPN1, CHPF2, ZBTB39, SIRPB1, KLHL15, AWAT1, MAGED1, MAGEB1, FXYD6, COL5A2, ARRDC2, PIGC, LYPD4, HSPB7, MORN3, CNGA4, ZFP41, SNX33, SCARF1, ZC3H6, SPRY1,
MACIR, ADCY3, GPAT4, PUS7L, CD63, GATC, TOM1L1, CSK, DES, ADH4, CMC2, CADPS2, H2BC4, PSMB8, NR3C1, TSHR, PRKRIP1, DSCC1, OR10A2, TMEM125, CD38, GLG1, PIERCE2, IGFBP5, NEO1,
SIX5, CD200, PFKL, HDGF, PWP1, GFPT2, MTNAP1, KISS1, PFN4, GMPS, FBXL4, PRDX4, PCSK1N, TRPC4AP, CMPK1, HHAT, LOC728392, CTNS, LURAP1, AQP3, ILK, NRTN, KDM5A, ACTG1, DLC1,
RPS14, UGT2B28, RERG, TERB2, DGKA, HNMT, CFAP100, ADAM19, CD8B, MBL2, MINPP1, ACER3, COL9A3, COMMD3-BMI1, NUP43, SNX20, INSL5, SHTN1, NNMT, PLK5, NADK, TAF9, RYR3, RXFP2, TESPA1,
TCL1A, SLAMF1, PAX3, DUS3L, TRAPPC5, CIITA, F10, SLC13A5, ASNSD1, STIL, SGCG, DHX30, ZBTB7C, OR6B1, ZMAT5, EPM2AIP1, ERLIN2, KRT34, DCTD, CYB561A3, SLC25A32, PEMT, FHAD1, NDOR1, BHMT2,
COASY, TRIP4, CRTAP, ZNF474, ZSCAN29, ALOX15, TMEM106C, TNIP3, IRF1, METAP1D, RBMX2, RIN2, MID2, GTSE1, CD300C, PSMG2, CA5A, CNOT4, SIRT3, RPA2, PPP6R2, HDDC3, KCNV2, STMN4, FXYD1,
UCP2, METTL25B, C20orf96, DONSON, TSR3, EXOSC3, SLC9B1, SLC22A1, AGRP, OR5J2, TMEM138, NIM1K, CLN6, MYL12B, CBX5, CEP250, C2, NPR2, APOF, CSRP3, PROKR2, MTMR4, MAP6D1, CSRP2, JADE1,
CHTF18, TEX47, TXNDC5, EMC6, ARL10, MARCHF7, HESX1, RXFP3, YWHAZ, UXT, PCSK9, SERPINA11, ARHGAP4, NBEAL2

Low expression (211):
MAP10, SLC35C1, U2SURP, TUSC1, NUDT19, RBM41, ZNF787, DSTN, HECTD1, CLMP, BMS1, ARMC6, RRP1B, NPEPL1, TBC1D31, PIH1D1, SF3B5, LOC101928220, ARSJ, WDFY2, FLVCR1, BUD13, WNK2, FLT4, EIF5A2,
BAG5, HEXA, ANKZF1, FKBP2, ACTR6, GPD1, AQP11, GMPR2, MON1A, EDEM3, ZC3HAV1L, ATG16L1, ATXN7L3, ATP5MJ, OTOP2, POLR2J, ZZZ3, SLC28A1, MINDY2, KCNC3, LYST, IFT20, PARP2, RAB2B, SVIP,
NSMF, STEEP1, IL27, MECOM, ARB2A, EEF1AKMT1, SCIN, TMED7, RASSF5, ACTR3, RNF157, PARP1, NABP1, RRAS, PPP2R2D, RANBP17, CTR9, PAQR9, RNF126, TRIM35, SEC23IP, ARHGAP10, PIF1, LGI2, MMP10,
MAP3K13, PSMD13, KLK14, CYP2S1, JAKMIP2, RB1CC1, CRB2, PXMP2, LAMA5, GLS2, SEC14L3, CORO6, DDA1, REEP1, RGS7BP, EIF4E, PEX11G, POP7, DAZAP2, INSC, SSTR3, TNNC1, TMEM151B, RO60, SMIM7,
DHX37, CIPC, SERPINI1, AGK, ADRA1D, NUMB, C6orf47, COQ5, BRPF1, ACVR1, PTTG1, NOL8, ZNF592, GAPDHS, MYPOP, MICU1, GNB5, GLRX, ADARB1, STBD1, EID2, TIMM10, RRAS2, CLMB, PLEKHG1,
TADA3, PMM1, TRNP1, SLC7A2, HFE, TDRP, ANKRD34C, SHLD2, MCHR1, PPM1K, RABEP1, MICAL2, PRSS36, FKBP8, TCAP, MIEF1, DRD3, TMEM126B, CAPN1, CASZ1, ANAPC11, C18orf32, EAF1, SLC2A8, OSBP,
DUSP28, TTC9, MAPK13, NKIRAS1, USP13, C1orf216, ZBTB7B, CFAP70, TSC2, NECTIN1, MRPS33, RAPGEF2, DOCK9, MAN1A2, C12orf43, WDR62, C16orf90, SYPL2, CBX8, ZNF18, MIER1, MIEN1, TRIM47, RND1, CCDC102A,
TMEM69, CDK14, KAT6A, RBM28, KCNA1, SHB, CLEC4D, LARP6, PRKAG1, STXBP4, JPH1, VIPAS39, MOB4, MAP1LC3A, INPP5E, TAOK3, DACT1, USPL1, KRT77, G0S2, MED26, SMARCC1, ASXL1, STK39, ASAP1,
PRELID3A, COQ8A, ATP5F1C, SLC26A4, SAP30L, SOAT1, XAF1, CCDC42, TNKS2, INPP5J, ISM1
